SCNM1 (Homo sapiens): relations recorded in MSigDB transcription factor motif sets

SCNM1 has its expression controlled by ESRRA; HNF1A; HNF4A; LEF1; NR2F2; PITX2; PPARA; PPARG; RFX1; STAT1; TCF4.